Organism: Homo sapiens
Source: DGIdb

Targets (5):
- CHRM1 (cholinergic receptor muscarinic 1): inhibitor; GuideToPharmacology
- CHRM5 (cholinergic receptor muscarinic 5): inhibitor; GuideToPharmacology
- CHRM3 (cholinergic receptor muscarinic 3): inhibitor; GuideToPharmacology
- CHRM2 (cholinergic receptor muscarinic 2): inhibitor; GuideToPharmacology
- CHRM4 (cholinergic receptor muscarinic 4): inhibitor; GuideToPharmacology

Compound: HIMBACINE
